Set: TTK
Organism: Homo sapiens
Source: Harmonizome dataset PhosphoSitePlus Substrates of Kinases
Set type: kinase
Association: substrate-kinase associations from low-throughput or high-throughput phosphoproteomics data
Measurement: association by data aggregation
TTK protein kinase. This gene encodes a dual specificity protein kinase with the ability to phosphorylate tyrosine, serine and threonine. Associated with cell proliferation, this protein is essential for chromosome alignment at the centromere during mitosis and is required for centrosome duplication. It has been found to be a critical mitotic checkpoint protein for accurate segregation of chromosomes during mitosis. Tumorigenesis may occur when this protein fails to degrade and produces excess centrosomes resulting in aberrant mitotic spindles. Alternative splicing results in multiple transcript variants. [provided by RefSeq, Nov 2009] (NCBI Entrez Gene Database, 7272)
Link: http://www.ncbi.nlm.nih.gov/gene/7272

Genes (8):
ABL1 BLM BUB1B CDCA8 CHEK2 HSPA9 RMI2 TTK
